# BLOOD MODULE 3 7 UNDETERMINED

Organism: Homo sapiens
Source: SignatureDB (Staudt laboratory)

Genes (281):
AATF, ABCF1, ACBD6, ACO2, ACSL5, AK3, ALDH18A1, ALG2, ALKBH5, ALKBH6, ANAPC16, ANKRD11, AP4E1, NAXE, APOBEC3G, ASB3, ATP5PD, ATPAF1, BCAT2, BCCIP, BOLA3, PRXL2A, SELENOH, HIKESHI, UQCC3, METTL25, COX14, GON7, SLIRP, NOP9, HYPK, UQCC4, MIEN1, TMEM256, NDUFAF8, C18ORF21, TIMM21, TRIR, KXD1, MICOS10, TMEM230, SLC35F6, CNOT11, BRK1, SMIM15, UQCC2, C6orf89, MALSU1, FMC1, SAMTOR, FAM220A, C8orf33, SMIM19, RBIS, DMAC1, CAAP1, CARD8, CARHSP1, CCDC12, CCDC43, CCDC90B, CCM2, CDC26, CDK2AP2, CDK5RAP2, CHCHD1, CHCHD10, CHCHD5, CHCHD7, CISD1, CLPTM1L, CMTM7, CNOT7, CNPY2, COMMD1, COMMD5, COX16, COX18, CPSF3, INTS11, CUTC, PBDC1, CXXC1, DAZAP1, DBI, DCAF13, DCUN1D5, DDX1, DEF6, DNAJC19, DNAJC4, DPP3, DTNBP1, DVL2, DYRK4, EFTUD2, EIF3J, ERH, EXOSC1, FAM120AOS, FAM162A, PSME3IP1, SUPT20H, FAM50A, NXPE3, CCNQ, FBXO25, GLYCTK, HAUS1, HAUS2, HINT2, IFT25, ICMT, MRPL58, IDH3B, IER3IP1, IK, IMMP1L, IPO4, ISCA2, KPNA6, KRTCAP2, L3MBTL2, LOC100049716, LOC100131801, LOC220906, SMIM26, LOC96610, MAD2L2, MCEE, MDH1, MDP1, MESD, METTL23, METTL2A, MFF, MIF4GD, MKKS, MLH1, MLLT1, MRFAP1, MRPL10, MRPL14, MRPL15, MRPL2, MRPL36, MRPL4, MRPL41, MRPL43, MRPL45, MRPL47, MRPL48, MRPL52, MRPL53, MRPL54, MRPS15, MRPS18C, MRPS21, MRPS22, MRPS23, MRPS24, MRPS25, MRPS28, KGD4, MTCH2, MTFMT, MTX2, COPS9, NAA20, MTLN, NDUFA11, NDUFA12, NDUFAF2, NDUFB1, NDUFB10, NDUFB6, NDUFS2, NMRAL1, NOL10, NONO, NSMCE1, NSMCE2, NUDCD2, NUDT16L1, NUDT5, OCIAD1, OST4, PDZD11, PFDN6, PHPT1, PIGU, PNKD, PNKP, PPIB, PPM1M, PRPF38A, PRPF8, PRPS2, PSMA2, PSMA5, PSMB5, PSMB8, HACD3, PUF60, RAB4B, RABEP1, RASSF5, RBM17, RBM8A, REPS1, RFXANK, RNASEH2C, RNF31, RNPS1, ROMO1, RPA3, RPAIN, RPF2, RPL22L1, RPL26L1, RPS19BP1, RPS27L, RPUSD4, SDF4, SFXN4, SHMT2, SKA2, SLC30A6, SNAP47, SNRPD1, SNRPG, SNX5, SPAG7, SRP68, STUB1, SUGT1, SUMO2, SURF4, TEX264, NELFCD, THRAP3, THYN1, TINF2, TM2D2, TMBIM4, TMED4, TMEM126A, TMEM126B, TMEM129, TMEM138, TMEM14B, TMEM14C, TMEM18, TMEM203, TMEM209, NDC1, TOMM5, TOMM6, TRIM41, TRPM7, TRPT1, TSEN15, TTC17, UBAC2, UBE2J2, UBE2K, UBQLN4, UNC45A, ATP5MK, USP48, VARS2, WASH2P, WDR12, WDR33, SKIC8, DPH7, YDJC, TSLIG1, ZCRB1, ZNF688, ZWILCH
